Gene set: RBM8A
Species: Homo sapiens
Database: Harmonizome dataset MSigDB Cancer Gene Co-expression Modules
Description: RNA binding motif protein 8A. This gene encodes a protein with a conserved RNA-binding motif. The protein is found predominantly in the nucleus, although it is also present in the cytoplasm. It is preferentially associated with mRNAs produced by splicing, including both nuclear mRNAs and newly exported cytoplasmic mRNAs. It is thought that the protein remains associated with spliced mRNAs as a tag to indicate where introns had been present, thus coupling pre- and post-mRNA splicing events. Previously, it was thought that two genes encode this protein, RBM8A and RBM8B; it is now thought that the RBM8B locus is a pseudogene. There are two alternate translation start codons with this gene, which result in two forms of the protein. An allele mutation and a low-frequency noncoding single-nucleotide polymorphism (SNP) in this gene cause thrombocytopenia-absent radius (TAR) syndrome. [provided by RefSeq, Jul 2013] (NCBI Entrez Gene Database, 9939)
Link: http://www.broadinstitute.org/gsea/msigdb/cards/MORF_RBM8A
Set type: co-expressed gene
Association: gene-gene associations by co-expression of genes across collections of microarray samples
Measurement: gene expression by microarray or RNA-seq

Genes (162):
ZNF529, GPR161, ATG4B, HAUS5, DFFA, SLC12A4, ADAMTSL2, PNMT, SETD5, IQCK, PIGB, GSK3B, NTNG1, CASP2, ISCA1, CEP170, DDX11, UBE2E3, CDK5R1, CSRNP2, TIA1, EPC2, RPL7L1, BRPF3, ANKRD12,
PCBP3, IKBKG, DCTN4, FOXO3, UBE3A, PML, MYL2, ADAM15, APBB3, CHTOP, DGCR11, MFAP3, TCF7, HTR2A, KHNYN, NFYA, NUP133, GHITM, KMT2A, CARD10, ZNF84, ZNF292, CAND1, NCOA5, FBXO30,
IGHMBP2, PRSS16, CLEC16A, USP19, LSM12, ENTREP1, IFT140, ZNF384, PFDN1, PRRC2B, AGER, IPO9, MTMR3, RIMOC1, PKNOX1, ZBED1, SPAG9, KIDINS220, ZFTA, CNTN1, MED13, TSPO2, HSF4, GPA33, ZNF592,
SYNC, EML3, RBM8A, RAN, PMF1, EXOC5, MC2R, VEZF1, H6PD, DHX40, GSPT1, ASB3, SEMA4D, NUCKS1, SLC5A2, RBBP8, NSD2, TAGLN3, SLC6A9, ZNF512, IPO7, AMELX, KAT7, PAX8, NTSR2,
ZNF286A, HSPB2, PTGER3, SLC22A24, NAB1, MMP25, CRCP, ITGAD, DMWD, NGRN, PGRMC2, F7, GPRIN2, TNP1, HMGXB3, ODF1, SLC25A29, GSK3A, FKBP15, PHC1, PRPH, TMEM94, C2CD5, LTK, PTPN9,
TUB, TRA2A, CAMK2B, RBM4B, MAP6, SCARB2, ARB2A, EPOR, CELF1, GSTA4, MPP2, PHF2, ACR, IGSF9B, USP9X, BAZ2A, CRNKL1, MVK, TPMT, FDXR, PITPNM1, ADO, VASH1, MAG, TCOF1,
LMTK2, NUDT3, DCAF7, MED17, NCAM1, CNOT4, POGZ, TAF9B, UBE2N, VPS26B, PKN2, ZKSCAN3
